all-trans-decaprenyl-diphosphate synthase activity
Caenorhabditis elegans, Gene Ontology annotations

Catalysis of the reaction: 7 isopentenyl diphosphate + (2E,6E)-farnesyl diphosphate = all-trans-decaprenyl diphosphate + 7 diphosphate.

Identifier: GO:0097269
Synonyms: (2E,6E)-farnesyl-diphosphate:isopentenyl-diphosphate farnesyltranstransferase activity; 2-trans,6-trans-farnesyl diphosphate activity
Parent terms: is a prenyl diphosphate synthase activity
Aspect: molecular function
Evidence codes: IEA electronic annotation

Genes annotated directly (1):
- coq-1 (All trans-polyprenyl-diphosphate synthase PDSS1): enables, IEA
